GO term: bundle of His development
Species: Homo sapiens
Database: Gene Ontology annotations
Description: The process whose specific outcome is the progression of the bundle of His over time, from its formation to the mature structure. The bundle of His is part of the His-Purkinje system that transmits signals from the AV node to the cardiac Purkinje fibers.
Identifier: GO:0003166
Synonyms: atrioventricular bundle development
Parent terms: is a ventricular cardiac muscle tissue development; part of His-Purkinje system development
Child terms with annotated genes: atrioventricular bundle cell differentiation (2)
Aspect: biological process
Evidence codes: IEA electronic annotation; ISS sequence or structural similarity; NAS non-traceable author statement

Genes annotated directly (4):
- HOPX (HOP homeobox): involved in, NAS PMID:26786210
- ID2 (inhibitor of DNA binding 2): acts upstream of or within, ISS (results in development of atrioventricular bundle)
- NKX2-5 (NK2 homeobox 5): acts upstream of or within, ISS (results in development of atrioventricular bundle)
- TBX5 (T-box transcription factor 5): involved in, ISS; IEA

Further genes annotated to more specific terms (1):
IRX3
